Organism: Homo sapiens
Source: Harmonizome dataset COSMIC Cell Line Gene Mutation Profiles (part 1 of 2)
Set type: cell line
Association: gene-cell line associations by mutation of gene in cell line
Measurement: gene mutation by data aggregation

Genes (4713):
DQX1, SPIRE2, TCF20, TAS1R1, ATP1A4, VWA3A, CADPS2, FAM91A1, LDOC1, SNRK, TEX15, ABCD2, ZNF34, SLC17A6, MATK, LAMA5, DDX60, DAAM2, FANCC, NVL, MUSK, TOR1AIP1, EEF1DP1, AKAP1, LETMD1,
WDR81, TP53BP1, HCAR2, PTGES3L, RFPL2, LRRC14, GTF2IRD1, ZNF793, PLXNA4, GPR50, MTF2, DNAJC14, PALD1, KPNA1, ZDHHC19, ELFN2, LRIG3, RFC1, MLLT3, YWHAG, DDX27, RUNX3, RAB37, SNX17, LRRC37A3,
DDX19A, SRP68, ADAD2, USP17L2, DHCR24, OR2M3, ENSA, INCENP, CNOT3, SPTBN2, KRT35, SPON1, PSMB5, SP6, GRK2, PBK, ATXN7L3, CEL, HSPG2, PRB2, RIPK4, AXL, KLB, TTC21B, POLR3E,
RPL11, GTF2H3, SLIT1, GBA1LP, NCOR2, UBE3A, ANKRD13B, RNF213, ACHE, ADARB1, KIDINS220, ZFC3H1, SFI1, FER1L6, GJC2, VPS26B, NACAD, MZF1, UFSP2, AP2B1, ABHD15, RAPGEF1, EIF2AK4, ZFTRAF1, CSE1L,
NID2, SESTD1, CPNE9, VPS13A, ZNF862, LAMB2, DHX34, THEMIS, VPS11, RAB1B, TUBA8, COLEC11, GARIN3, FGFR1, DONSON, STAMBPL1, PLEKHA8P1, USP38, SERPINB9, CACNA1I, CROT, KLHL23, TTYH2, DCAF15, CDCP2,
TNKS, SEPTIN14, IFT80, AMIGO1, PSMA6, IL16, ANO9, RPS2, RFX4, PSMA4, NCAN, NEDD4L, RUBCN, HOXA3, WNT5B, NFATC3, DCHS1, TGFB1I1, ADGRB1, NOTCH3, TBC1D13, SLC30A5, JAK1, ZNF311, HASPIN,
TUBGCP4, MED23, CENPB, FGR, KBTBD4, PDK3, GABRA2, ZIC2, PALM2AKAP2, RIMKLA, SLC39A13, SLAMF1, SUSD2, GCAT, OR4K1, HK2, GSTT1, UQCRC1, GOPC, ATP6V1E2, RUNDC3B, KLC4, LMOD3, BCAP31, EYA3,
CEBPE, NR1D1, GPR61, PCBP2, METTL4, COMP, GPBP1, EIF4A1, ARPP21, LILRB3, SLBP, ADGRF5, TMEM150A, DNAH9, ZNF101, STN1, SACM1L, CILP2, TNNI2, TUBB4B, GET3, CACNA1G, PKN3, LPA, ODAD4,
APCDD1L, FER1L5, LIFR, ZNF771, TBC1D30, HSPA12A, TREX1, GBA1, ZNF48, ZMYM4, ADAMTS10, HKDC1, HS3ST1, ASPH, MAP2K2, MAP2K1, ENAH, RBM4, ELL3, FAT4, FNDC3B, CFAP44, ZFHX4, KCNAB3, RTP2,
ZNF337, PLAGL2, POU5F2, ATMIN, RRP1, TFE3, PTX4, CLCN3, KLRG1, SMARCA5, THBS3, DDX54, ESF1, RGL3, FANCA, FMO5, TTN, ARPC1B, AHNAK, STARD3, PDCD11, ESYT2, BTN3A1, IZUMO1, FDPS,
CNPY2, PRUNE2, TASOR, BSN, IVNS1ABP, AP1G1, CEACAM1, TMEM65, PTEN, COL4A4, SYTL2, USP46, BICRA, LRIT3, PCDHB14, BSND, RPS27, KLK13, TMEM138, UBE4A, MIPOL1, PRPF40B, IGLL1, RBM39, PLK2,
CEACAM4, MYOZ1, HSD17B1, KATNB1, THAP4, ASH1L, BRCA1, GRIN2D, MAP4K5, PTK6, WDR87, GPIHBP1, RGS19, FCGRT, CALR, ARHGEF7, DTX4, RNF20, IREB2, ZSCAN10, COX6C, ADCY4, C5, CASTOR1, CENPC,
ADAP2, ACRBP, MYO1C, SUCLG2, CDHR2, CYB561D1, DNAH2, PGAP1, TCF4, MIP, DDX39B, GOLGA6C, PZP, ZNF805, LYPD3, HGD, SS18L1, SBNO1, GRID1, CRIPTO, ERICH6, ODAD1, ATP6V0D1, AIRE, DSCAML1,
SMG1, PLXNB1, KDELR3, SP4, SALL4, TTLL10, PGGHG, CD40, TMEM26, OR5C1, RAB11FIP4, GRK5, KIF23, ECI1, TRIM2, THOC6, ADCY3, MRTFA, RPS6KA4, GABRB2, IFT172, UGGT1, DDX4, ATAT1, NLRC3,
RABL6, KRT74, IL32, COASY, NEURL4, PPP6R1, TXNDC2, LRP5, VPS52, TARBP1, ZBTB22, ICAM5, ADGRG5, SLC8A3, COPS7A, GAPVD1, SCN8A, CDCA5, SLC2A5, CCAR2, RGS20, SIPA1, MS4A8, GRINA, DAB1,
ZCCHC14, LNX1, STK40, SF1, MVD, AP1S1, RALGAPA2, DNMT3B, OR8H3, NANOS3, GPC2, APLP1, STK38, TMOD2, SKOR1, TLN2, SNX31, TTC38, TNFRSF17, MARCHF2, C2CD3, SLC10A1, NUMA1, SLC13A1, OVCH2,
TBX4, SUV39H2, PVRIG, HEY2, OR10K1, LRP10, PRMT2, PAQR6, HSD17B14, C1QL4, ZNF83, PTTG1IP, DBNL, RACGAP1, RPS15, KSR2, F12, KIRREL2, RANBP6, MTO1, SP3, SLC22A12, BMPR2, CACNA2D1, DOCK5,
DOCK2, IMPDH2, KDM3B, TRPM7, CD6, SERPINF1, FRK, ZFYVE16, NEFH, ANGPT4, OR14J1, ERAP2, BAG5, MTREX, PCBP1, KCTD18, TBC1D9, HDAC9, B3GALT4, LNPK, WDR4, MUC2, GPATCH8, ULK2, MAP2K7,
FDXACB1, SLC25A27, MYCBP2, KHDC4, SLU7, SMC1B, GALNS, AIMP1, LCE2D, TRIT1, ARF1, BCL9, OR2L3, CCDC77, ABHD12, CEP89, UBXN1, UNC79, SUOX, GRID2, GPR152, QSOX2, ASCC2, SLC2A11, NDUFA8,
HDLBP, PRKAG2, NRROS, ANGEL1, DNAH8, ARHGAP35, PRM1, JMJD6, XYLB, AGAP2, PC, H6PD, MRPS25, FHOD1, UGT1A1, MECP2, CFLAR, DLEU7, ADARB2, DGCR8, ZNF804B, TNFAIP6, RAB40C, GGCX, WBP1,
CEP295, RIGI, ADNP2, HSF5, LRRN2, SRBD1, FAM53C, EIF4H, TRIP4, TSPAN17, ABL1, SGSM3, ZKSCAN1, PRMT7, ZNF395, LY6H, DGKQ, SCNN1A, MED16, CYP46A1, MYH3, FAM3A, CXCR1, CACNA1S, PHYKPL,
PCDHA10, TRAP1, SNED1, NRAP, PCDHA3, TYRO3, CHAMP1, DNAH3, L3MBTL1, PFDN5, RPLP0, IL12RB1, CPT1C, KCNH5, PKD1L1, SLC25A24, MYO1G, ACAD10, ACOT4, ZNF207, AMHR2, ADHFE1, TTLL13, CNGA2, SLC25A17,
MUC5AC, DIP2A, NRAS, KCTD1, TOP1MT, MGAT4C, SBNO2, ADRA1D, SETDB1, SPATS2, PLXNA3, MSH5, PIM3, PRSS50, CPSF1, SLC61A1, TNNT3, ACSS3, ZUP1, TOB1, EEFSEC, ZC3H12B, SLC35C1, ACD, LILRB2,
ADGRB2, MARS1, MYH15, FRMD4A, ISYNA1, LRR1, ARID3B, SLC26A5, CNPY4, CNPY3, LRTM2, PPHLN1, ATP6V0C, SLC29A2, UBQLNL, SCAI, INTS5, L3MBTL4, EFCAB5, POLD2, ZNF534, DLGAP1, ZNF317, HMOX2, NPHP4,
UTP14A, F10, FGD1, KCNN4, ZNF786, ATG4D, HOOK2, DIDO1, SMAD4, MYO5A, OSM, SLITRK5, EID2, TRAF3IP3, F5, ZNF655, SYNE1, CCDC134, BFSP2, HNRNPUL2, DRC5, WDR59, DUS3L, DLAT, MBD3,
OR5M8, TMEM87B, CLCNKB, RTN3, EIF3M, MAP3K15, NR1H3, PIK3C2A, TNPO2, GPR68, PDE4A, ADAMTS2, NMT1, TUBB2A, ERGIC2, SLC22A16, OLR1, IGFBP6, NAV3, STXBP2, TMEM186, WDTC1, MICAL1, RBBP6, ABCC3,
MDM2, SCML2, BCL6, LIN9, PPP2CB, STAT2, HNRNPC, SLFN12, ERBB4, ZSCAN2, HCFC1R1, CNKSR1, SLC35E1, YIPF2, GOLGA8IP, CIMIP2A, SLC35B2, CFL1, SLC38A2, SLC39A4, MAPKAPK3, TAB1, GLS2, PAFAH1B1, MACROH2A1,
DNAH1, SLC19A3, TFDP2, CLEC3A, LRRC63, BTG2, ZZEF1, OVOL1, SEMA6D, HTR1B, IQCC, EP400, RDX, WBP11, ICA1, SH3GLB2, ALAS1, PPP1R27, TMEM69, ZNF609, RPL10A, MAP4K1, EBI3, TENT5C, EPOR,
DDX10, LY6G6F, OSBP2, ARHGAP39, MELTF, UCP3, SKP1, FAM89B, NF2, MAP3K13, RETREG3, GMFB, NACA, IQCF3, EP300, GMPPB, RECK, PILRA, PLXNA2, NAXD, PDPN, LRRTM1, CTC1, TTBK1, ASXL3,
UBE2U, NSD1, FNBP4, CDK11A, RPL19, CYFIP1, KIF2C, HNF4A, BRAP, CIC, AGRN, CACFD1, CBX8, TSSK4, FMO4, ZNF205, DSG2, PSAP, SLX4, ZSCAN22, DPCD, SON, EIF1AD, GNB1L, FAM131A,
SLC22A13, TAF6L, DEGS2, B4GALNT3, CLYBL, GAB4, GRM8, ATP6V0D2, TBX20, CERS5, KCNH2, TIE1, ST8SIA6, CAMTA1, COL18A1, SIGLEC16, UBTF, TM6SF1, U2AF1, MTA1, TPM2, MATR3, SLC26A8, MAP10, TELO2,
GNPDA1, SLFN13, S1PR5, PLCE1, KCNK4, AP2A2, CDC25A, PKLR, ASB13, AARS1, NID1, TANC1, RPS6KL1, PHRF1, LRPAP1, KANK1, PPP2R5E, RASL10B, PLEKHA5, CRTC2, ATM, ITPR3, PCDH1, PPP3CA, SVEP1,
CLEC18B, PCK1, OSBPL9, ADGRB3, UNC5D, ZBTB3, PRDX2, RPL18A, MAP7D1, CMYA5, BCR, ZBTB6, NCK2, SLC15A4, MOB1B, ZNFX1, GPR4, NDC1, GGTLC2, ATAD3B, PHF20L1, CRYBA1, PYGB, CDC42BPG, F2,
RUSC1, CCDC33, CRYBA4, RAD51AP2, CIB3, LRRC30, PCDHGB3, PIGQ, ACP5, CRTC1, STARD13, MTHFD1L, SEL1L, ASB16, POMGNT1, PHOX2B, AKAP9, USP13, SCD, MITF, OTOA, MCHR1, LRATD2, DNASE1L1, SMPD3,
CDK6, PCDHB12, FANCG, FRS2, NLGN2, ACLY, PNPT1, ZNF432, BRD2, SPATC1, RTL5, SLC44A5, LRIG2, CAMKK1, KCNG2, DDB2, QARS, ALDH1B1, WDR62, MAP4K2, SNAI3, ZFAND2B, FZR1, PXMP4, GFM2,
AP3D1, ABI2, FASTKD3, NTRK2, LTBP2, ITPKA, ICAM2, GSAP, AKR1D1, PCDHGA7, HAPLN1, TVP23C, SUDS3, ENOPH1, TMPRSS3, KLC1, ZNF565, PANX2, PLEKHG3, RELB, KCTD2, PRR7, IPO4, TUBG2, SLC20A2,
PKDREJ, LUC7L, RTN4R, PAN3, CPNE7, VWA5B1, NLRP6, NEXMIF, PRMT6, RNF168, MAP2K5, SPTBN4, ARFGAP1, HERC2, UHRF1, TPRN, GMEB2, PHF20, GCC1, NUDCD2, RBPJL, TRIM59, LZTR1, USH1C, UGT1A7,
RECQL5, NEU1, ARSG, PARS2, MINAR1, SLC22A23, BICD1, TSPEAR, NPBWR1, NFIA, NACC1, SPATA13, EIF5A, TM4SF19, DCST1, RPS3, MYBBP1A, RCE1, CERS4, ENTREP3, LENG9, TRPV6, CSK, RFX8, CSNK1G1,
BAP1, PAPOLG, RGS11, SLC37A1, LLGL2, ZSWIM5, SART1, PDE10A, SMC4, MRPL12, UBR4, MAGI1, UNC13A, BLM, SLC39A10, USHBP1, ZBTB47, TSC22D1, CHPF, CD2BP2, ENTR1, POM121, GJB4, SMOX, CYLD,
OR2S2, MASP1, ERBB2, SMCR8, PCDHGA11, LAMA1, LAMP3, PACS1, CPT2, IL21, COQ4, PLEKHM2, OR10T2, FAM171A1, FAM78A, VIT, AFAP1L2, RFFL, PPP2R2B, SSUH2, ZNF638, ABHD16A, CASP3, SEC24B, DHX57,
VAMP1, RASAL3, NOP58, DNMT1, ZSCAN25, C1QB, GUF1, GPBAR1, FBXL6, KIF11, EIF3G, CCSER2, TAF2, TMEM184A, NPEPL1, GOLGA2, TXK, ARAP2, ZNF114, CATSPER4, IQCH, STAB1, GPR153, ARID1A, MAPK3,
LGR6, MMRN2, POM121L2, KRTAP4-9, CDH15, MVB12A, PRNP, AMER3, NBEAL2, MMP8, RGS22, WDR19, IQCN, MRPS18B, ADAMTSL2, MPG, SUN1, PCDH9, BCL7C, CLIP3, TCHH, WDR46, N4BP2L2, RPTOR, KCNA10,
COG4, PAAF1, TNS4, PROCA1, HIRA, TUBGCP6, PPP1R1B, PDS5A, GATD1, NOS2, KIF6, NWD2, MAGEB3, MON1A, NAPA, SEC31A, APOL3, CACNA1F, MLST8, LGR4, BMP1, MC1R, SPAG6, DPH3P1, HSF4,
HIVEP3, SLC9A3, IL10, CDK14, PTCD1, AIP, GRM2, BANP, SLC25A11, APBB1IP, SMARCAD1, ENAM, UNC13C, PPP4C, FLI1, MYH7, SLC35E4, CLDN14, DARS1, KIF24, CSHL1, BLK, JCAD, TPR, ARHGAP9,
CHRNA5, KLHL11, HJURP, DVL3, IFRD2, GSE1, NFATC2, PTK7, SEMA7A, HNF4G, PPP4R1, MAST3, FGFR3, HIVEP2, PLEKHA6, ZNF575, KRT80, E2F5, TP53INP1, F8, EFR3B, TM7SF2, CLASRP, NHERF4, KRT19,
RPS5, XIRP2, AAAS, CTSF, CAD, IGDCC4, CBS, PRR11, CCDC62, RBP3, ALOXE3, ACTG1, LRRC4B, YJU2B, DOLK, AP5Z1, STX4, FSD1, HDHD5, SH3TC1, PABPC4, STAU2, AGBL4, FCHO2, CDAN1,
SLC25A19, SPNS1, SHANK2, DMWD, TNFRSF8, EPRS1, PABPC3, MAP4, BIRC6, NARS2, HNF1A, WDR24, LDLR, ESS2, PLEKHN1, IGF2BP1, SHD, ARHGEF40, GFAP, CBY2, ABCB6, SYT13, NONO, ARHGEF15, PLAU,
TM9SF1, ACSF3, TGM1, SVOPL, DRC2, PTGDR, RAB20, DNAJB1, SF3B3, TRAF7, IQGAP1, DHX58, MYO5B, DRC12, ADGRG3, SNAI1, ZKSCAN5, NUP62, MLX, MCM7, TNRC6B, MBNL2, NOTCH2, FEZ2, IQGAP3,
THSD7B, NCOA5, TBC1D14, TBC1D17, ATP6AP1, PREB, MBD1, ACTA2, EML3, FAM120B, PITPNM1, NAA25, MYOG, MTF1, RGS9, EPB41L1, PSENEN, WBP2NL, IQGAP2, SATB1, PTPRN2, PIEZO1, SELENOV, SPAG4, MUC6,
NFKBIA, ZC3H7B, DIP2C, CD22, PCDHA13, ZNF556, HAPLN2, DYNC2I2, SLC6A3, MDC1, TFF2, ZNF532, ELANE, TEKT2, TRMU, EYA1, TTLL8, EFCAB8, FN1, LCN10, FBXL15, ORC4, S1PR2, CNKSR2, ANKRD12,
DCXR, CCDC97, FHDC1, TACC3, CYSLTR1, ITGA4, ANKRD40, KRTAP9-1, IGSF9B, TNFRSF4, TBX21, RNF144B, LPAR2, CLDN6, PDZD2, SPOCD1, GDF11, ZFYVE1, C2, SHANK1, NUDT17, CD55, TAF1C, ELF4, GUCY1B1,
AP4M1, SYNPO2, BSPRY, NRG1, IL13, ADGRL3, SMARCC2, FAM8A1, BRAT1, PLEKHA7, SLC19A1, ESYT1, ABCA2, SLC9A2, ANXA11, CNN1, AGRP, VSIG1, ITGA7, MAP1S, ORAI2, MAU2, ZNF106, SLCO4A1, ZNF235,
RPGRIP1L, SLCO6A1, URB2, GTPBP3, SLC11A2, GALNT12, OR8U1, SLC4A7, SSBP3, SAFB, ZBTB24, NLRC5, ZNF419, GNA11, PARD3B, PRIM1, CEP250, LASP1, ARID3A, INHBB, OR2F2, CLEC16A, CXXC5, POLR1E, STAT5A,
SLC25A42, EVL, CETP, MORN3, DENND6B, IL17RC, DERL3, BCAN, GPANK1, CSMD2, EVC, PDIA2, OR6Y1, TLK2, CNTD1, DGKE, DHPS, TMEM190, FSCN2, FAM120A, FLNA, TRIM55, LETM1, PLCH1, DNAJB5,
TRAPPC10, NAA35, SALL3, CERT1, PFKFB4, PWWP3B, FRMD4B, MST1R, USH2A, ATF7, MRRFP1, CYP7B1, HMCN1, ANKRD10, KLF12, SAMD9L, PER1, CUTA, PSMC3IP, FKBP15, CDH12, DCTN2, PDE4C, RRP15, ITGB4,
TICAM1, ANXA13, ZNF835, AKAP8, PACC1, ACTL7B, MYOM3, SNX7, ZMYM3, SLC38A10, SDHAF2, GLE1, COL4A3, SIGLEC1, PRKACA, ABHD1, PAN2, MCMDC2, CAPNS1, CALCOCO1, ARHGAP30, NLRP11, TULP2, CYP7A1, UBL7,
LOXL3, OTUD4P1, ART5, SIN3A, POMT2, GNL1, TLR5, RGL2, ADM, SLC4A9, TPRG1, DYRK1A, L1CAM, PCDHA12, TLN1, PMS2P1, TAAR5, LIMD1, PSMD3, OR4C46, CSPG4, METTL27, BCL10, PNPLA6, POLE,
EDF1, ARVCF, PAFAH1B3, SLC52A2, MPHOSPH9, SPATA2L, ECD, PTPN14, ZSCAN21, SCYL1, SEPHS2, CDC25B, ZNF764, ZSCAN12, MCTP2, SLC9A5, SYMPK, OGFR, DOK7, FES, PIDD1, CBLN4, ZNF319, ST6GALNAC2, CPD,
CCNT1, MAST1, METTL21A, DMD, DYNC1H1, KCNN1, ZNF710, MYH2, CYP4F22, CNTNAP3, PSME2, COL12A1, KLHDC7A, TPCN1, DEF8, PAM16, VPS4A, NFKBIL1, ZSWIM3, TDO2, ZNF446, LYAR, IL20RB, NEDD9, UPB1,
PNMA5, FARP2, MNS1, MAP7D3, IL20RA, PER3, ANKRD34A, PTN, CHD8, GLB1L3, BRD1, CD200R1, LARP4B, P2RX4, CDH13, EXOC7, LHFPL3, TMTC4, PRAMEF11, SAP30BP, ZC3H3, WARS2, DST, MEIS2, TSLIG3A,
DDX49, CADM2, PCDHB7, METTL13, GPR26, PALMD, TNFAIP3, PRM2, PLEKHA2, DNASE1L2, WDR90, MED25, ZCCHC4, SLC6A19, NFKBIB, IPO7, HPS6, JMJD7-PLA2G4B, NRXN3, GNMT, UBXN4, SLC9B2, PIK3R1, TPD52L3, KLHL26,
TRPV1, ADAMTS4, LDHD, ADGRA3, AHNAK2, LYG1, CHMP6, RFT1, PCNX1, PPP3CC, RAB25, SV2C, FSCN1, NDST1, RAB8A, AFG2A, KCNH6, STON2, TKFC, BTN2A2, NDUFV1, GPCPD1, BCL7A, VEGFB, ROBO3,
RCHY1, TRIO, TRAPPC3, DNAI2, SVIL, TMPRSS13, HAS2, UCN2, TAF15, DDX6, HIF1AN, APOM, ORMDL3, PRDM15, NBAS, PLEKHJ1, DGKD, TPPP2, SPNS2, TBC1D25, SCPEP1, SLC10A6, ERAP1, ZFP41, ERCC3,
BANF1, PKD1, FHIP2B, MST1, CSMD1, MDN1, RAD50, STRIP1, THBS1, RAD54L, DUS1L, ENO3, MAD1L1, NOSIP, RPAP1, CACNA1E, ZNF274, PEDS1, E2F3, GSPT1, CUBN, PRSS8, TLE3, MCM5, TRIM60,
LTBP1, CDC20, DOCK4, DPF2, SMARCA4, PKN1, DIS3L, SEMA3F, C1QTNF5, ADAMTSL3, CHD3, HTR2C, LTB, GTF3C2, TAF4, ZSCAN20, KIF5C, PLPP7, USP40, CIRBP, ZNF536, WAPL, PDZD4, ZFPM2, GPR78,
NFATC2IP, ZFP37, TOPORS, MIEF2, GIPR, NEURL2, CSMD3, GZMK, TTC21A, WASL, MAST4, SEMA4B, ZNF3, CHMP1A, CRLF1, PLXNB3, AVPR1B, TSSK1B, ELMOD3, CGN, PLB1, SMCHD1, GAL3ST4, VANGL2, GJB3,
ATP6V0A1, DLL4, APRT, TFCP2, AHCYL2, TLX2, KLHL17, OGG1, SCARB1, SLC25A41, MUM1, TOLLIP, ARHGAP6, INTS11, CELA2B, ACSBG2, NUP107, DNM2, DDX46, GRM1, STT3B, ZDHHC8, MEX3D, ZNF653, OR2T11,
RSL1D1, FNDC3A, PIP5K1A, ARHGEF1, MCM6, ZHX1, PUM3, ZNF844, EEF1A1, RPL7L1, DGKA, TFIP11, UBC, DNAJC17, MTMR2, BPGM, TMEM54, PLTP, LTBR, RELA, LPO, IL26, ZNF768, PXDN, FLOT2,
FAM117A, P4HB, ST6GALNAC1, EIF2S3, SPTBN5, CASKIN2, MLXIP, AOC2, DUOX1, BCAR3, SARNP, RPL29, NLRX1, POLR2G, KCNH1, SACK1H, UGT1A4, IGF2, EXT1, ANK3, SCAP, ZNF20, PAX1, TMEM11, RNF43,
PALB2, BIN2, KCNA7, ADRA2B, RHBDF2, OR1J1, RPS6KA1, AFMID, SEMA5B, SPTBN1, TOM1, ZNF778, KRT31, CPAMD8, GSDMD, ZNF619, SNX6, MDFI, KCTD9, WDR86, ATP13A5, ABCA12, ARRDC3, NHS, TRMT2A,
AKAP13, DPAGT1, INS-IGF2, NPRL3, MPRIP, PLIN3, STAT3, LRRC46, DCAF13, LZIC, OBSCN, FKBP2, MPO, JPT1, RC3H2, ERCC1, CD247, KCTD20, POLR3A, SLC4A2, LENG1, CDHR1, SRPK3, BAG2, ZIC1,
MRPL11, RNF26, C1QTNF1, ILF3, TIAM2, TMPRSS6, GRM4, VWA8, ANKRD54, LAMC3, GARIN1B, RHBDF1, NT5M, DENND3, MARF1, ZNF614, EDN1, EYS, HNRNPM, SH3RF2, CTU2, CDC40, OR13C3, POGZ, PLAC8,
TNS1, ZBTB12, FZD9, RMDN3, SEPTIN9, UNKL, ZNF445, AGBL3, KCNAB2, DCHS2, TECTA, OR4A13P, TEKTL1, TMEM131L, ZFHX2, H2BC5, GZMM, CIMAP1A, THRAP3, SLC16A3, NSD2, OXTR, RRP12, GPR149, SLC44A2,
PAQR9, ZNF800, EIF5, TSC22D4, NDST4, USP43, PEDS1-UBE2V1, TTC16, OR2T4, DNAH17, VPS18, PCDH17, ARID1B, LIPC, TEX2, NCOA2, ALDOA, RHBDL3, HLA-E, TIAL1, NCSTN, ITGA5, CUL1, MYO1A, SERPINA4,
KNL1, PPP1R16A, MXRA8, TIMP2, SIT1, LARS2, KMT5A, CHRNG, RSPH9, PLD3, TACR2, GLIS1, FBXW8, OTOP2, RAB34, PLA2G3, SLCO1A2, PLEKHA8, GXYLT2, PSMD5, MORC2, GDF10, RNF139, P2RX1, TMEM79,
DNAAF2, KLF10, DUOXA2, BRIP1, SLC25A2, CD79A, FRMPD1, ZNF827, ZPBP2, DRC7, FNTB, ANKFY1, IKZF4, SNX25, SLC44A1, TCEA2, DNHD1, MYO15A, DPYSL3, ANAPC2, ABCB4, RFX1, ZBED4, SCRT1, DPEP3,
AANAT, PAX4, BUB1B, MED15, KIF20B, SPIRE1, MYH7B, PSMA2, TNK1, NANS, AGAP1, METRNL, FOSL2, PNKP, MATCAP1, ITIH1, FHOD3, GRM7, TBKBP1, MYH6, PPFIA3, CKM, PEAR1, ASNS, ASIC3,
SSU72, POLR2E, DPEP2, TBX1, PKNOX1, CALHM1, ZNF143, SOX6, ZNF516, PTRH1, BAZ1B, VDAC1, DOK3, PES1, TDP1, PCYOX1, WRAP53, HORMAD1, DIS3L2, RASGRF1, LMTK3, NFAT5, ZNF517, CALCRL, ARHGAP31,
SLC12A3, SUPT16H, DRC11, LFNG, ERN2, GDI1, MTMR14, GFI1, NDST2, PSTK, THOC1, ZNF792, SLC16A5, PCDH11X, GTF2IRD2, RAVER1, TCTA, ANKRD36C, TM9SF3, KRTAP19-3, TRIM65, CSNK1G2, POT1, CD151, TRPM3,
TEP1, PLA2G15, LAX1, WNT3, EGR4, SSTR1, CDHR5, ZNF470, THBS2, MKNK1, CYP11B1, PRPF8, BTD, APOL1, ZNF385D, MCM2, ARL16, HMG20A, TPX2, LGI3, PPP2R5A, PRDM16, MRPS16, RMND5B, PSD4,
CHAT, HEG1, TRDN, TBC1D16, TEX19, USP49, OLFML2A, RLN2, ACR, PRUNE1, AP1B1, ZNF512B, SF3A1, ST6GALNAC6, OC90, TBX6, TNFSF11, SCO2, ARMC6, OR52B6, HOXC12, TAF5, SORCS3, GRB14, ZSCAN4,
IKZF1, HINFP, SEZ6L2, CFB, CNMD, TTC31, CASR, MLF2, KLF13, CBX7, ETNK2, ZCCHC8, SORBS3, JUP, ANXA9, TMPRSS9, SPEF1, DROSHA, ATP11B, MMS19, IL17RE, ADGRA2, LDB1, DNAH11, SALL2,
CCDC9, ZBTB4, EPS15L1, SLC28A2, ADAMTS1, IGSF21, MED13L, ZNF615, KALRN, HS6ST1, GSG1L, ASAP3, TYMP, DDX39A, ELMO2, CAMK2A, ACY1, NINL, CCNJ, H1-2, NUP93, PRSS57, COL7A1, TCP11, RSPH3,
WDR6, USP6, KIAA1549, PDE6D, CDK5RAP3, PRPF39, ZNF629, CD163L1, MROH2A, PLSCR4, PNMA8B, COPZ2, MRPS12, IGFBP5, RNH1, KANSL1, RNF24, MRPL2, FDX2, NFAM1, TK1, AMPD1, RAD54B, SSC4D, ERF,
NOD1, FRMPD4, TRPM6, FMNL3, N4BP2, FARSA, EHMT2, CDCA3, INPP4A, CD5, STIL, HELZ, CFAP251, KDM2A, SH3PXD2B, NIPA2, TMEM177, TOP1, PITRM1, PHC1P1, CDH3, DIPK1B, KANK2, SFXN2, SHKBP1,
COL8A2, RBFOX2, TCAP, KLHDC4, RSBN1L, CD63, GDPD2, SIX1, APTX, NT5C3B, SEL1L3, HOXB1, ATP10D, GTF2H1, SYNGAP1, MRGPRD, GAB1, LGALS12, RIMBP2, CASZ1, ABCD1, OR5H1, RYR2, L3MBTL2, GAS6,
GLI2, KNTC1, RMDN2, DRC3, PRICKLE4, CCDC163, B3GAT3, LRRFIP1, ZNF500, KLHL10, PRR3, ARHGDIA, ZNF366, BRCA2, CUEDC2, CAPN11, HPD, GLDN, PKM, KNDC1, SPON2, PCED1A, THSD7A, DMRT3, PCDHA2,
USP10, GTF2IRD2B, SRD5A3, SLC2A4RG, CORO1B, COL20A1, PIH1D1, SPI1, SNX32, ATRIP, RBM25, CPNE6, P2RY2, ZNF74, FCRL3, RPS19, UBN1, TNF, OR10A6, ZXDA, YIF1A, MEAK7, CYSLTR2, TRAF3, IRF1,
PFAS, ZNF441, ACY3, NUP160, LMBR1L, OR5H15, TRPV5, DRD5, MZT2A, POLA2, EHBP1L1, GJB6, MYOM2, PTPRO, KIF18B, CAND1, PRIMPOL, CACNA2D2, WNT2B, FFAR2, FTCD, CENPE, ZNF250, CHP2, FGFR1OP2,
HDC, FTSJ3, ANKRD11, BBS1, PTPRD, ZFP36L2, SLTM, CLUH, APOL5, PIK3R4, TBC1D19, TNFRSF14, BEST4, ZNF189, FBN3, NDUFS3, RPP30, MLLT6, LGI2, HSD17B4, PTRH2, CHRNB4, ANXA7, MAP3K11, IRF2BPL,
ARFGEF2, AMZ1, ZNF384, SACS, IL13RA2, FAM167B, CES4A, HYAL2, MPZL3, ANKRD30B, EBF3, MORC1, GAL, NDUFA10, BCL2L1, SOX5, DENND4C, CHID1, CDC50B, DIP2B, CCDC87, STK36, ZNF665, PTPN13, OR7A5,
RTEL1, SBF1, GFOD2, CENPT, GZF1, CHST14, WDR18, NHLRC2, PROC, KSR1, RBL1, CHRM4, CTCF, ZNF644, CNDP1, IL34, TRIM49B, FLT3, CCDC17, SPAG1, SPECC1L, CHRNB3, TRPS1, OTUB1, SPINT1,
PCNX2, USP5, SGCE, ZNF341, HES4, NDUFS1, KLHL25, PANK2, ADA, CDC42BPA, ATG16L1, LMNB2, SYNCRIP, RNF157, XIRP1, QTRT1, PHF7, CRYBB1, IFT74, NAIF1, SNX19, FARS2, TMEM131, CDK13, RAI14,
AHRR, FBF1, C1QL1, SH2B3, ARAF, MTMR7, ATP13A2, DRC1, OR4D11, ACCS, PPP1R18, LUZP2, RAB40B, KAT7, ENO1, MYO18B, WBP1L, ROM1, DPH2, LIN54, FEM1A, COLGALT1, CC2D1A, NAGS, PLLP,
PWWP2B, KIF3A, FSD1L, STAT5B, ZNF324B, ST3GAL2, ARRDC5, RCC1, CCDC86, ARHGAP23, ESPL1, TLL2, BLMH, CHD9, ZNF282, FAM133B, PPIG, MZT2B, NCDN, HUWE1, PTPRZ1, GLRA4, EDEM1, LIG1, RBM14

Set: MOLT-4
